microRNA set: calcium activated cation channel activity (GO:0005227)
Species: Mus musculus
Database: miEAA, GO Annotations indirect mature

microRNAs (4):
- mmu-miR-451a
- mmu-miR-26a-5p
- mmu-miR-190a-5p
- mmu-miR-541-5p
